NR2F6 (nuclear receptor subfamily 2 group F member 6)
Homo sapiens, ChEA3 tissue library, hematopoietic

Content: genes co-expressed with the factor in samples of this tissue

Co-expressed genes (300):
GIMD1, GDF9, FAM218A, SEC24D, RP11-476B13.2, RP11-108N13.1, GANC, RP11-568G11.4, RPS3AP29, RP11-9M16.3, VPS13D, NUP188, DVL1, HMGA1, LONP1, RAC3, VARS1, CBARP, DHX9, SLC4A2, UBE2S, TMUB1, CTXN1, RBM42, GJD3,
UBE2SP2, NACC1, ICAM5, HMGA1P1, OPLAH, LINGO1, KISS1R, PCSK9, RP11-805F19.4, PACSIN3, PYCR1, ARHGAP39, TMEM54, CCDC106, ATAD3A, SCRIB, YDJC, GRIN2D, CARM1, RPS2, CERS1, TOMM40, UBE2M, SCAF1, PSMD3,
BOP1, PSKH1, SMARCAD1, KHSRP, SIX5, ESRRA, FDXR, ASPNAT, ECI1, AP1S1, CELSR2, YIF1B, CYC1, NELFB, EIF5A, REEP6, CKB, PCYT2, GOLGA2P7, HEPH, FSCN1, PKP3, SPTBN2, NOC2L, TRIM28,
TTLL12, AC234582.2, KIF16B, NOTUM, TRAF7, DLX1, SLC25A1, ERO1B, DGCR2, CCNO, FLNC, CTU1, ISOC2, AVL9, SDF4, MAGEA2, HEATR1, PYGO2, LRFN4, CTC-360G5.8, KLHL17, SLC52A2, GMDS, PTBP1, JAG2,
PRRC2A, MTSS2, LMNB2, NSMF, ACTN4, SLC39A7, RECQL4, CBS, PLXNA1, CLUH, SYCP2, HYOU1, FASN, ARHGEF25, MAGEA12, MRPL12, SLC1A5, LSM4, ITPKA, RP11-357K9.2, PRELID1, RAVER1, MAGEA2B, ZNF598, CENPB,
CDC20, TRAP1, DHX15, CAMSAP3, SEPTIN5, ENDOG, AARS1, CDT1, MAGEA4, SPICE1, AMH, PPP1R14B, SLC25A10, GLIS2, GBX2, RCOR2, H2AX, SREBF1, EIF4G1, B4GALNT4, EEF2, GLRX2, RP13-77O11.8, SSX15P, SYNGR3,
RANBP1, ARVCF, BAG6, GATAD2A, LRRC20, RPP25, KLC2, CALM3, KCNH2, GDF1, KIF2C, ELK1, FBXL19, PLK1, U2AF2, AGRN, SOHLH1, ATP13A1, PGAP6, SNTA1, ELAVL1, TMEM250, CHAC1, FZD9, CHERP,
KIFC1, CDK5R1, VPS37D, ZG16B, ART5, B4GALT2, SENP3, LRP5, MAGEA6, ZNF768, LTBP4, TOR4A, FAM131C, CPLANE2, PKMYT1, MRPS34, COLGALT2, PIM1, MAGEA9B, HIRA, ABCA3, UBL4A, DAZAP1, ROR2, BCL2L12,
CIMAP1D, FOXP4, ANKRD63, MTA1, MGAT4B, SACK1H, RP11-443I9.1, PUSL1, SAPCD2, MYADML2, TMEM198, DUSP9, SPINDOC, MAZ, CDKN2A, SLC26A10P, HNRNPC, RNF187, TMEM129, UPF1, UBE2SP1, RPL8, IRAK1, ADAMTS14, CDC34,
RP13-39P12.2, ERF, FNDC4, YBX1, SCYL1, HSF1, SEPTIN8, HAPLN2, C1QBP, CSPG5, PODXL2, AP3D1, PEDS1-UBE2V1, ZNF777, NFKBIL1, MAGEA3, LMTK3, SSBP4, PC, SNAPC2, ESYT1, FOXL2, PKM, SCD, NOP9,
PDAP1, SLC29A2, SERPINH1, SF3A2, RP11-5A19.5, NFE2L1, ADAT3, GAL, WDR18, MRM1, AL365181.1, TRIB3, GADD45GIP1, PTGES2, GTF2H4, LRRC59, CAPN15, RPL4, PPFIA3, SOX21, ZBTB12, CTU2, WDR5, COL18A1, CNOT12,
ATP1A1, PLCB3, TPRN, POLRMTP1, SND1, NRARP, YKT6, GPRC5B, DNASE1L2, RANGAP1, PGAM1, GABRQ, AJM1, PRPF19, ABHD16B, MLLT1, RP11-343C2.11, PTMS, FGFR3, TSSK5P, C1QL4, SSR3, SESN2, SREBF2, LYL1
